Organism: Mus musculus
Source: SMPDB, Enrichment Map gene sets
Note: members projected from human orthologs

Genes (31):
Cyp2c65, Ptgs1, Cyp4f15, Akr1c18, Ltc4s, Ptgis, Tbxas1, Alox12b, Cyp4f18, Cyp2j6, Cyp2u1, Lta4h, Cyp2d22, Alox5, Cyp4f17, Alox12, Cyp4a32, Cbr1, Cyp2b10, Ptges, Cyp2e1, Ggt1, Cyp3a16, Ugt1a9, Alox15,
Ptgds, Prxl2b, Gpx1, Ephx2, Alox8, Ptgs2

Pathway: Celecoxib Action Pathway
Identifier: SMP0000096
